Kinase: CDK9 (cyclin dependent kinase 9)
Organism: Homo sapiens
Source: KEA3, PhosphoSitePlus 2021 library
Content: substrates from PhosphoSitePlus

Substrates (15):
AR, BORA, CDK9, H1-1, H1-4, NCOA2, POLR2A, PPARG, RB1, RCHY1, SMAD1, SMAD3, SUPT5H, TP53, XRN2
